hypereosinophilic syndrome
Danio rerio, Alliance of Genome Resources disease annotations

A leukocyte disease that is characterized by high numbers of eosinophils which over time enter various tissues, eventually damaging organs.

Identifier: DOID:999
Synonyms: eosinophilic leukemia; Eosinophilic Leukemias; eosinophilic leukocytosis; HES; Hypereosinophilic Syndromes; Loeffler's endocarditis
Parent terms: is a syndrome; is a Eosinophilia
Child terms with annotated genes: pulmonary eosinophilia (7)
Evidence codes: IEA electronic annotation

Associated genes (4):
- f5 (coagulation factor V): implicated via orthology, IEA based on F5 (Hsa)
- fip1l1a (factor interacting with PAPOLA and CPSF1a): implicated via orthology, IEA based on FIP1L1 (Hsa)
- fip1l1b (factor interacting with PAPOLA and CPSF1b): implicated via orthology, IEA based on FIP1L1 (Hsa)
- pdgfra (platelet-derived growth factor receptor, alpha polypeptide): implicated via orthology, IEA based on PDGFRA (Hsa)

Further genes annotated to more specific terms (7):
- ccl38.6 (chemokine (C-C motif) ligand 38, duplicate 6)
- adam8b (ADAM metallopeptidase domain 8b)
- adam8a (ADAM metallopeptidase domain 8a)
- ccl38.1 (chemokine (C-C motif) ligand 38, duplicate 1)
- il10 (interleukin 10)
- il1fma (interleukin-1 family member A)
- ighd (immunoglobulin heavy constant delta)
